# Bufavirus-3 VP2

Organism: Homo sapiens
Source: Enrichr library Virus-Host PPI P-HIPSTer 2020
Set type: human proteins that interact, or are predicted to interact, with a virus or viral protein
Resource: http://phipster.org/

Genes (15):
- SRC (SRC proto-oncogene, non-receptor tyrosine kinase)
- CD8A (CD8 subunit alpha)
- SFN (stratifin)
- FN1 (fibronectin 1)
- YWHAB (tyrosine 3-monooxygenase/tryptophan 5-monooxygenase activation protein beta)
- YWHAG (tyrosine 3-monooxygenase/tryptophan 5-monooxygenase activation protein gamma)
- YWHAZ (tyrosine 3-monooxygenase/tryptophan 5-monooxygenase activation protein zeta)
- NPM1 (nucleophosmin 1)
- YWHAH (tyrosine 3-monooxygenase/tryptophan 5-monooxygenase activation protein eta)
- ESR1 (estrogen receptor 1)
- YWHAQ (tyrosine 3-monooxygenase/tryptophan 5-monooxygenase activation protein theta)
- STAT1 (signal transducer and activator of transcription 1)
- YWHAE (tyrosine 3-monooxygenase/tryptophan 5-monooxygenase activation protein epsilon)
- ATM (ATM serine/threonine kinase)
- GRB2 (growth factor receptor bound protein 2)
